Gene list: FLG-AS1
Species: Homo sapiens
Database: Enrichr library lncHUB lncRNA Co-Expression
Set type: genes whose expression correlates most with the named gene across public RNA-seq samples
Resource: https://amp.pharm.mssm.edu/lnchub/

Genes (100):
ACER1, ALOX12, ALX1, ANKRD31, ATP6V0C, ATP6V0D2, ATP6V1D, BBS5, BCL2L13, C10orf90, CA14, CIMAP2, CLCN7, CLN8, CNFN, CPEB2, CRCT1, CRNN, CRTAP, CTNS, CYSRT1, DEF8, DSTYK, DUSP15, ENDOU,
FAM25A, FBXO7, FLG, FLG2, FLYWCH1, FNTB, GPR143, HPS4, HRNR, IL36A, INSYN1, KCTD15, KIAA1614, KLK13, KPRP, KRT4, KRT78, LURAP1, LZTS1, MAB21L3, MAL, MCC, MEGF8, MICAL3, MITF,
MLANA, MMP17, MUC21, MYEF2, MYO10, MYO5A, NLRX1, NSG1, PARVB, PAX3, PFKM, PIP4P2, PKNOX2, PMEL, PPL, PPT2, PPT2-EGFL8, PRSS27, PSKH1, RAB38, RENBP, RGS12, RGS20, RHCG, RILPL1,
RNF222, RNF225, SCEL, SLC24A5, SLC35B4, SLC39A13, SNCA, SOX10, SPINK5, SPINK7, ST3GAL6, TANGO2, TBC1D14, TBC1D16, TEKTIP1, TMEM117, TMPRSS11B, TTC7B, UAP1L1, USP51, VAT1, VEGFB, VPS18, VSIG10L, ZFYVE1
